ML 10302
Homo sapiens, DGIdb

Targets (4):
- CBX1 (chromobox 1): DTC
- CYP3A4 (cytochrome P450 family 3 subfamily A member 4): DTC
- FEN1 (flap structure-specific endonuclease 1): DTC
- HTR4 (5-hydroxytryptamine receptor 4): agonist; GuideToPharmacology
